Organism: Mus musculus
Source: Enrichr library JASPAR PWM Mouse 2025
Set type: genes with a predicted binding motif of a transcription factor near the promoter
Resource: https://jaspar.elixir.no/

Genes (2500):
Pbx4 Ankhd1 Nlk Bak1 Zfp521 Rps16 Slc4a1ap Zmat3 Pds5b Adamts3 INS Rps18 ZNF233 Capn13 Ngf Iho1 Eif1ax Scart1 Bcl2l14 Spryd7 Enthd1 Bmal1 Sec24c Asmt Tnfsf9
Phf21a Ccdc137 Galntl6 Arx Sytl3 Akap4 Arhgef1 Stag3 Akt1s1 Spmip11 Lrrc59 Atp6v1e2 Igsf9b Fbxl15 Htr4 TCL1B Gpr52 Idh3a Abce1 Hexim1 Klhl14 Serpinb10 Fchsd1 Nkap Col4a6
Rom1 Ankra2 OR2AJ1 Dcst2 Irf1 Myo1d Cfp Rskr Bex4 Samd11 Diaph1 Cabp5 Dot1l Prdm12 Erbb3 Nom1 Ywhag Grik5 Rhobtb1 Obp2b Or8b3 Map3k13 Smco1 Sstr3 Lhfpl5
Zan Ifih1 Fgfr4 Kcnc2 Gstm1 VN1R4 Txnl4a Irak1bp1 Nkx6-3 Stk24 Bend5 OR5T3 Adamts19 Gfus Rab35 Mt4 Gal3st3 Exd2 Cysltr1 Has2 Rwdd2b C1s1 Trmt112 Nlgn2 Hesx1
Fbln2 Lyrm1 Ints14 Astn1 Irx5 Gucy1a2 Selenop Catspere1 Ltf Ttc39c Prkd1 Igfbp7 Gprasp3 Rab27b Zfp62 Rnase12 Dpp8 Smim46 Morc1 Plekhd1 Unc13d Zfp526 Rbmxl1 Ankrd22 Gpa33
Mdh1b Gngt2 Rfwd3 Epha5 Or10a2 Rab5a Helq Rcan2 Fkbp8 Wdr18 Glb1 Etv1 Mnt Zfpm1 Spag11a Zfp503 Fbxo46 Il22 Sirt5 Tmem63c OR10H2 Or10g9 Qpctl Rinl Ufc1
Mei1 Psmd6 Kcne3 Nutf2 Gpc4 Utp23 Tmem229a Spaca6 Nrsn1 Prrc2a Ackr4 Tmem178 P2rx7 Tigit Chd9 Rffl Cd37 Lypd6 Herc4 Mrgprx1 Tmbim4 Igf1r Spef2 Cldn7 Map7d2
ALPP Tnfsf15 Arl6ip4 Cxcr2 Shc3 H2ab2 Usp24 Rtl8c Gusb Shox2 Jrk Wdr70 Tnfrsf14 Nhsl2 Esr1 Aard Hs1bp3 Tagln2 Emx2 Chchd5 Marchf11 Swi5 Tmem171 Or5d18 Ndufb2
Armcx3 Myo1e Lasp1 Dlec1 Mgst1 Gabra6 Bub3 Or5b3 Wdhd1 Pou6f2 RBMY1D Rhobtb2 Chad Ifi211 Zfp830 Mllt10 Ccnd1 Prnp Xpo6 Rsl24d1 Snapc1 Cpap Olfml2a Tfe3 Prss22
Il21r Hcfc2 Ccdc89 Spg11 Ccr2 Zzef1 Ubash3b Tmco2 Cfap57 Or5v1 Plppr4 Map1b Cdh19 Uros Cebpzos Ntsr1 Cideb Mark3 Vcan Or4k15 Nxn Rfx3 Extl1 Acsf2 OR10AG1
Was Or13j1 Or8b4 Rps13 Sumo2 Gpr137b Krt33a Psmf1 Lzts1 Fbxl13 Ppp4r1 Slc44a4 Prr15 Colgalt2 Cmas Thsd4 Klk6 Mapre3 Arid5b Hsd17b14 Rtel1 Ccdc142 Hectd2 Pdcd10 Tmem233
Tspo2 HLA-DRB5 Mymk Prss35 Dnajc1 Cxxc1 C1qtnf5 Ddx55 Tspan13 Syt1 Endou Maneal Nlrp1a Vsig1 S100g Smco2 Chrnb3 Ccl8 ZNF77 Nup54 Lrrc71 Slc28a1 Erh Tigd3 Ccdc22
Clec10a OR51V1 Ppp4r3b Otol1 Dcaf12l2 Rad54l Ankk1 Chrm5 Aim2 Lama4 Msn Fam151b Vim Myrfl Lig4 Ldhd Gdpd5 Insl6 Wasf3 Txndc5 Spint1 Fem1c Gcm2 Camk2a Gbgt1
Dach1 Dnaaf3 Pabpc1l2b Rasgrp4 CKMT1B St8sia3 Itfg1 Prss27 Zfp260 Tnrc6b Nol12 Cdc42ep5 Cul1 Bbof1 Baalc Ccdc106 Hs3st3a1 Fzd9 Or52r1 Hhatl Wdr75 Tnfaip2 Gad1 Tmem45a ZNF605
Ttc17 Olfml3 Ccr1 Mpl Percc1 Frmd4a Lipg Maz Gnl2 Map3k5 Srxn1 Loxl3 OR8U1 Pbx1 Mfap2 HLA-DRA Slc16a8 Zfp865 Cfb Efna4 Or2ag2 Fnip2 Gmds Or5a1 Scpep1
SLC60A2 Klhl36 Ift70b Hrnr Cys1 Slc33a2 Tmem8b Wbp1l Rhbdd2 Pcdhb5 Bcl11b Ctso Wfdc9 Pex11g Strn3 Wdr26 Ndfip2 Cryba1 Psmd2 Areg Ankrd34a Cs Tpm4 Fancc Nup98
CYP21A2 Mpeg1 Scrn2 Trps1 Laptm5 Pxmp4 Stbd1 Tmed9 Gpr101 Asphd2 Naa60 Akap14 Trpv2 Cst3 Rnf138 Rab33b P2ry4 Syn1 OR5L1 Btn1a1 Eif3g Vil1 C1galt1c1 Ccdc28a Izumo2
Jsrp1 H2bc13 C5ar1 Cox17 Mgat4d Gipc1 Rep15 Psapl1 Cd300lf Cplx2 Zc3hav1 Wdr89 KRTAP4-12 Egln2 Atp13a5 Rpl6 Tex11 Ulk4 Rfx4 Krt9 Ccdc190 Nefl Nop16 Mcemp1 Ctnnd2
Astn2 Emb Ripply1 Samd4b MIURF SLCO1A2 Tceal1 Dpp6 Krtap26-1 Lox OR2AK2 Ywhab Fundc2 Uqcrc2 Cwc22 Col12a1 Zyx Spink2 Csta1 Aamdc Nmt1 DYNLT1 Myot Mpp2 Nherf4
Uso1 Wls Adgrf5 Cr2 Tmsb10 Asgr2 Nudt15 Cdc42ep3 Myo1g Dbh Nop56 Cela3a Ovca2 Rhou Smim40 Gjd3 Mycbp2 Tenm1 Clasrp Or8d1 Lrrc49 Fis1 Ccnt1 Zfhx3 Klhl23
Zscan18 Srgap2 Svopl Ppp1r12c Hsd3b1 Nts Zic5 Mmp3 Tagln Rfx7 Dbt Pgghg Retnlb Nfatc3 Nme6 Pafah1b1 Kirrel2 Bmp10 CMTM2 Plg Slc22a15 Ten1 Ubash3a Prox1 Nrxn1
Atp2b4 Setd1b Il1rapl1 Gnpda1 Pgap3 Haus8 Pax2 CT45A10 Mx1 Isl2 Prelp Kifc3 Acot11 Rin3 Cuedc1 Chgb Tpcn2 Klk10 Ppfia2 Mfn2 Ldlr Fmnl3 Wdr1 Exoc2 Fbl
Wdr90 Auts2 Oxld1 Bicral Cimap1c Dhx8 ZNF780A Myef2 Ocstamp Meis2 Slamf6 Sh3pxd2a B4gat1 Shbg Slc22a2 Lyg1 Aldh3b2 Smg7 Mrln Ubtf Trex1 Sat2 Mindy4 Slc26a5 Cd55
LCE7A Noto Cln3 Lamb3 Slc25a15 Ube2u Acot1 SERPINA1 RHCE Rtp4 Nlrp10 Celf5 Ostn Bgn Oscp1 Treml2 Dynlt4 Dtd1 Sema6a Pcdhb7 Tmem150b Spag7 Psen1 R3hcc1l TRIM6-TRIM34
Nlrp9b Gnat3 MICOS10-NBL1 C1qc Nup160 Rcan1 Hs3st1 Bmx Tmem59l Fbxw20 Zbp1 Ccdc136 Itgal Odf2 Mc2r Rab43 Apcdd1 Adgrf4 Plekhb1 Mfge8 Chia1 Tank Tnfrsf19 Ranbp3l Adam12
Acod1 Spice1 Olah Cbx8 Ctnna2 Tial1 Ggt6 Gulp1 Zfp488 Plcxd3 Aoc1 Tkt Maff Zfp697 Rnd3 Dctn1 Enox2 Slc10a3 Gsg1l2 Cobll1 Orc6 Clmp Golm1 Pafah1b3 Yju2
Aspa Tbc1d23 Papln Gpank1 Vcf2 Smim10l1 Csnk2b Tmc2 Adgrf3 Ly6g6f Znf83 Tpo Pja1 Abhd16b Sparcl1 Pcsk2 Niban1 Tm4sf19 Zfp36 Adam33 Srsf10 Or51b6 Slc39a2 Kdm4d Esd
Atpaf1 Srrt Il1a Prl Nat14 Sbno1 Cant1 Rab39a Trim72 Ptpn7 FTL ZNF236 Slc26a8 Telo2 Adam10 Pth2r Mdga2 Antxrl Psmb1 Ccnd2 Timp4 Zcchc24 B3gnt7 Ppp2r2c Pklr
Bsph1 Htr1a Pdzd2 Msantd5 Bhmt Msi1 LILRB5 Arhgap33 Ppp2r5d Spns1 F2rl2 Zfp148 Atg16l1 Pcdha4 Fam221a Efcab6 Slc6a20b Gpr174 Brwd3 Pik3r5 Gpnmb Ppm1a Polr1b Erbb2 Ppp3ca
Lrrc3b Adra1a Uba3 Dlgap3 Or51f1 Abat Plpp7 Tut4 Wdr11 ADH6 Crb1 Kidins220 GOLGA8G Hmgcs2 Rspo2 Cmtm7 Sod3 SPINK9 Loxl2 Hoxa9 Grap2 Or2v1 Gm21992 Pyy Drc11
Lamc2 Bnip3 Ttll6 Cbln3 Fbp1 Klk1 Sppl2a Mageb2 Ccr7 Slc43a2 Slc9a5 Nab2 Zfp511 OR7G2 Gpr88 Tcap Commd8 Stox1 Nckap1l Ehbp1 Galp Klhl28 Kat6b OR13F1 Tmem17
Armh2 Ebna1bp2 Mrps26 Cetn2 Gadl1 Hnrnpll Xkr6 Tpte Cnot6l Trpc4ap Adamtsl2 Btbd16 Or52b6 Zic1 Dhx38 Poglut3 Upp2 Khdc4 Spam1 Bpnt1 Arhgap35 Tmem185a Eno2 Pomt1 Mterf1a
Acox1 Prrg1 Xkr7 Tmem121b Eppin Trim54 Asic5 Tex47 Mylpf Foxo4 Jph3 Cox7b2 Trim43b Or2v2 CYP4F12 Il18r1 ZNF395 Abcb9 Tfr2 Foxn4 Zfp668 Cchcr1 Lrriq4 Stk4 Chrm1
Kdm5d Itga6 Sh2d3c Lhfpl3 Exoc3l4 Phc1 Clta Gpr50 Fcrlb Zfp629 M6pr Il11ra1 Thrap3 Sfswap Fam199x Plcxd1 Spata13 UTP14C Il17re Fpr2 Trappc2l Pttg1ip2 Cftr Pikfyve Pmpcb
Cpne1 Or10a3 Dnmt3b Slc31a1 Lnx1 Svs3a Tph2 Vrtn Zfp574 Cep128 Zcchc12 Rcor3 Ndufs3 H4C15 Fgf15 Tbc1d17 Nanos1 PPP1R2B Lzts2 Anxa9 Cep250 Dnajc14 Ccr5 Cnot4 Pcdhga5
Smpd1 B3gnt3 Ly6h Polg2 Loxhd1 Dad1 Sod2 Gpha2 Golt1a Pmpca Bpgm Ampd3 Anxa3 Slc7a2 Cycs Slc39a4 Sirpb1a Pacs1 Lpin2 Eci2 Tecta Krtdap Eif5 Gfra2 Alox5ap
Or4a47 Trnt1 Anapc10 Cct2 Cldn1 Pnpla1 Rd3 Prdm11 Cdh17 Or52e4 Gsdmd Or4c15 Ces1g Rpl34 Smc1a Tmem147 Gprc5d Fmo4 DGCR6L Wwp1 SULT1C4 Mageb6-ps OR7G3 Mthfd2 SERPINA3
Fcamr Pate4 Stt3b Snph Mcat Txnip Uty Fam32a Ephx1 Zfand2b Ca5b Itih2 Ascl5 Gdf15 Cfap46 Dph6 S100a9 Insyn2a Cnfn Blzf1 Abracl Nin Igf2bp3 OR10G2 Pgm2l1
Serpinb7 Esrra Tdrd7 Cyp4v3 Clcn2 Hspb2 Pimreg Med12 Tff2 Cdc5l Prr15l Rundc1 Or51a7 Cd86 Dnajc5 Elp3 Spatc1 Rapsn Stard10 Npy2r Grik4 Ints9 Prdx5 Aco1 Or51g1
Mogat1 Cntnap4 Cnga4 Gpr37 SERPINB1 Kdm6b Aldh1a2 Or5al1 Or4b1 Vpreb1a OR4X2 Zfp1 Ivns1abp Eif4a3 Akr1b10 Wfdc13 Tbce Ampd2 Grin2b Gsdme Kctd16 Champ1 Uqcc5 Terf1 Tmem270
Acvrl1 Slc15a3 Bpifa1 Foxa2 Inpp4a Slc6a1 Pcdhgb5 Tor4a Ttc13 Spata20 Or5c1 Pif1 Tmem164 Agap2 Padi6 Alx4 Myt1l Plpp6 Lhx8 Trmu Slc9b2 Cenpt St7l B4galt7 Kiss1
Aph1b Mbl2 Stx18 Tmem208 Sorbs1 Kmt5b Ly9 Sox13 CTAG1B Ppp2r2a Rspo4 Leprot STON1-GTF2A1L H2bc4 Prss2 Sntg2 Asgr1 Nrxn3 Cpsf3 Tex19.1 Snrpd2 WFDC10A Lrrc19 Jph2 Pigu
Tnmd Mog Grm6 Ip6k3 Arl10 Tmx1 Lrrc34 Pde6h Sec23a Lipi Rph3a Zfp112 Dok2 Arpc5l Casp14 Mcm3 Hapstr2 Actr5 Or5m3 Snu13 Elavl3 Adgrg6 Tfec Ptges3l Cd79a
Ccl3 Tor1aip1 Agtr1a OR2A1 Slc34a2 Jkamp Rassf3 Eif4g2 Jph4 Impg2 Arfip1 Klk9 Axl Brk1 Or9i1 Syt9 Tas2r142-ps5 Mcm8 Adprh Atp6v0e Adamts16 Adamts4 Camkmt Sbsn Glyatl3
Ppp1r35 OR7E24 OR4A16 Snx33 CLCA4 Lhfpl2 Mrpl53 Slc25a46 Pde3a Fstl1 Cib3 Slc36a2 Ppp6r1 Vav1 Fes Crx Hspb6 Pnkd Ifna7 Rab38 Mat2a Ppfia1 Slc5a9 Csf2 Fam186b
Pde9a Skap2 Trp53rkb Cachd1 Spred2 OR2T7 C4bp Fgd1 Lama2 ZNF892 Bcl2l12 TCP10L Ndufa9 Cxcl3 Odad2 Zmynd10 Crhbp Lztr1 Lrp1b Ghdc Tspo Pdpk1 Ppp2r1a Atg2a Dennd6b
OR7D4 Ccdc82 Timcc Scarb2 Parp4 CLDN34 Tex13d Gpr83 Nim1k Smarca1 Actl6b Nsun7 Nfatc4 Plxdc1 Cyp8b1 Cdh24 Slc25a41 Tmppe Ccdc77 Luzp1 Ints3 Ruvbl2 Daw1 Tmt1a Dpy19l2
Ccl27a Foxh1 Ccdc201 Tmem230 ZNF34 Hrh2 Dhx15 Slc35b3 Arpp19 Smug1 Pkn1 Dio2 Sp140 Derl1 Slc1a3 ZNF449 Liph Ccdc93 Fcsk Cimap2 Acoxl Tcf7l2 Smarcd3 P3h3 DNAH7 Mug2
Apoa4 Mapk10 Ndufs5 Ccr3 P4ha2 Mrgprg Or14j1 Kdelr3 Card14 CYP4F8 Pxdn Acin1 Cdc16 St18 Adprm Pdha2 Ccdc92b PPAN-P2RY11 Plagl2 Nras Malsu1 Tlr8 Nrn1 Nfasc Naalad2
Tnfsf13 Hnrnpul2 Ndufab1 Mpnd Gjb6 Dmtf1 Trhde Foxa1 Chrd Ackr1 Fam169a Cirop Vps18 Mypn Hyal2 Slfn5 Cntnap2 Rpl14 Kcnn1 Syk C1d Atg9b Nxt2 Or5d14 Zfp579
Srrm2 Smg1 Trim31 Or8k3 Atp6v0b Ptgfrn Tram1 Rimbp2 Gria1 Pcdhgb4 Mkrn2os Cd300c Armc3 Cimip6 Hao1 Myo9a Timm50 Mybpc2 Pla2g4b Myl4 KIR2DL4 Cd276 Ash1l Pard3 Rps7
Cimap1a Lum Ndufb7 Tmem94 Plp1 Rsad2 Rusf1 OR8G5 Klhdc1 Nek9 Rspo3 Kcnh8 Samd12 Slc25a45 Clec2l Ccar2 Timm8b Myh6 Serpinb6a Opcml Kctd4 Ndufaf4 Phospho1 Tspan32 Ly6e
SPATA31F1 Eva1c Marchf4 Fhip2b Zdhhc14 Pabir2 Ncstn Gng13 Ddr1 Ackr5 Dapp1 Cd19 Pcdhb4 Gsdma Psme3 Batf Vsig2 SCGB1D1 Kcnmb3 Spmip2 Il33 Lmf1 Cpt2 Mcmbp REG1A
Dcakd Sh2b3 Drd3 Tmem275 Ctxnd2 Oosp1 Slc38a5 C1qtnf1 Gja1 Kcnip4 HBA2 Ebf4 Or5an1 Dusp13a Pemt OR4C46 Slc22a13 Mbd3l1 Il17f P2rx1 Spop SUPT20HL2 Adck5 Aqp2 BUB1B-PAK6
Or52n5 Eno1 Rab29 Ogfod1 Vwa5a Gsx1 Cul7 Gpr173 Slpi Teddm1a Ctdnep1 Apobec2 Ltb Ndufb11 Fezf1 Chchd4 Slc4a7 Fkbp15 Emilin1 Zpr1 Actmap Tas2r139 Coq8a Fbxo17 Rxfp4
Rtl4 Smim13 Cacna1a Cyp26a1 Ncf4 Cacnb3 Celf2 Nkiras2 Xpo7 C1rl Elmo1 Thop1 Arid3c Ghr Tmem255b Ccni Ascl1 Ndrg4 Scamp5 POTEF Phf23 Tmem80 Glb1l3 Slc27a1 Wwtr1
Pcdh7 Gas2l1 Pgap1 Lair1 Nrg3 Col28a1 Slc39a8 Hacd4 Tac4 Trub1 Nkx6-1 Slc17a3 Aldob Plag1 Mcm7 Fa2h Sike1 REG1B Marchf6 Sp7 Cacna1d Coch Fmo5 Higd2a Mpp3
Selenbp1 Ang Pld5 Lrrc46 Pnpla3 Kcnc4 Trmt13 Pmel Glp2r Pcdhga9 Ddah1 Snapc5 Ccdc120 Kcnh5 Krt19 Hc Cep350 Exoc3l Paqr5 Vat1l Parp8 Sycp2 Unc93a Aqp3 Tmem100
Ppa2 Stau1 Arln Bbx Faim Rhcg Hilpda Bpifa3 Tmem240 Fhit Phf11 Lrrc66 Prss57 Polr2a Fut7 Dlg5 Rbm4 KRTAP5-11 OR4C6 Rftn2 Rbl2 P3h1 Icam2 Smim32 Grm7
Arap3 Epx Togaram1 Ids Zkscan17 Pzp2 Or6c2 Spem3 Sertad3 Slitrk2 Gucy2f Tunar Deup1 Spred3 Krtap4-1 Aldh3b1 Tgm5 Cyb5d2 Scube3 Fpgt Immp1l Setd7 Itga4 Kxd1 Scd1
OR1I1 Sell Acad9 Ccnjl Srsf3 Zswim2 Krt7 Wnk1 SLCO6A1 Cpa2 Calca CALML5 Grk3 Nr1i2 Kcnab2 Tshr Ptpn6 OR51T1 Cdk5 Mafk Entr1 Erlec1 Serping1 Dbx2 Tmem218
Cpa4 Rbfox1 Pkp4 Nubp2 Ifnk Ldlrad3 Asap3 Ankrd31 Trim40 Rpn2 Ptgir Dnaaf6 Vstm2b Clec2d Scamp2 Sltm Defa6 Ift81 Rnf24 Ube2z Mrps35 Cyrib Rgs18 Fam107b Gtf2a1
Myl2 Hoxd8 Mri1 ERVFRD-1 Oas1b Clba1 Slc17a2 Ndc1 Hrc Crlf2 Fam221b ZNF429 Sap130 Zfp28 Znfx1 Spry2 Cd200r1 Saal1 Sv2a Arsi Adgrg2 Lgalsl Snupn Ocrl Smim20
Pdgfrb Dnah17 Gbp6 Ift74 Irgm1 Angpt4 Treml1 Fam246a Fgd3 OR7A17 Cd59a Aldh6a1 Pcgf2 Trim21 Or13a1 Etf1 Soat1 Pkn2 Ppp1r14c UGT1A3 Niban3 Edil3 GTF2IRD2B Snx6 Taok1
Iffo2 Map1s Nrsn2 Glipr2 Sbds Lsamp Hmgn5 Dnase2b Cbfb Cacng8 Cplane2 Mlxipl Scaf8 Rcvrn ZNF648 Btnl4 Bnipl Eif4e2 Tnfsf4 Rrm1 Potefam1 Picalm Ubl4a Fkbp11 Btg4
Ldhb Sparc Celf3 Pax6 Rpl29 Kcnk18 Ocm Samtor Sema6d Aurkaip1 Tlr3 SPIN2B Chrna2 Myc Or4d1 VN1R5 Marveld1 OR5M1 Muc17 Kcnk10 TNFRSF10D Slc35b2 Pik3r6 Cux2 CEACAM21
Atp1a4 OR7G1 Dnah14 Krtap5-2 Rorb Pum2 Gria4 Kcnj15 Riox1 Cxcr3 Col11a1 Sft2d1 Pkig Sycp3 Cdc42 Cmc1 Nabp1 Nfu1 Mpg Pik3c2b Ssu72 Cox14 Trrap Stmn3 Atxn2l
Megf6 Fnbp1l Cdca4 S100a13 Lta Adcyap1r1 Rere ZNF791 Trem1 Aebp1 Tbcc Ttpa Psors1c2 Cltc Zp2 MS4A6A Pom121 Prom2 Kctd11 Cd38 Zfp775 Clasp1 Slc75a1 Ppy Ccl22
PWWP4 Zfc3h1 Il18rap Fbn2 Cct6b Dhrs3 Psma4 ZNF724 TAS2R10 Prrx1 Zfp346 Aqp9 Ffar1 MORC2 Rfc5 Tom1 Cenpa Tmem63a LY75-CD302 Mboat1 Aox1 Rbms2 Klrc1 Kcnk6 Atrnl1
Hoxd3 Capza1 DEFB107A CLEC4C Stat1 Elapor2 Ppp2r5e Prss54 Map2k5 Fbxo39 Btc Mcf2 Cd244a KRTAP4-3 Elovl3 Ugt2a1 Zdhhc12 Vegfa Asb11 Abhd13 Cul4b Tor1a Slc24a3 Dydc2 Rnd1
Itga2b Tubb4a Nol7 Tcf12 Aprt Itpr1 Slc38a1 Ska1 Nsdhl Hhla1 SLFN12L Metap1 Tbp Hcst Zyg11b Kcnk1 Cdc27 Slc25a21 Zfp467 Tubgcp2 Deaf1 Clcf1 Smox Bbs5 Adgrl3
Gnrhr Efna5 Dnmt3l Spcs3 Col6a6 Vsig4 Anxa1 Tnnt1 Efs Serpinb9 Zfp36l1 Socs3 Tcea2 Or2a14 Spaar Tox Rplp2 Mapk3 Zfp366 Oscar Ctsw Myom3 Nr2c2 Btnl9 Lysmd2
Hmga2 OR14C36 Haus7 Ift46 Ccdc148 Rnf39 Cfap90 Tgfbr3 Sec14l2 OR14A2 Tlcd5 Rpl35 Sema4f Gpr162 Pstpip2 Gins3 H2BW1 GPR75-ASB3 Tuba1c Epha10 Lpar5 Dnmt1 Prcd ZNF358 TAS2R13
CCL23 OR5F1 Chrm4 Gprin2 Zbed3 Cd209a Ddx18 Ubl5 Lrtm3 Mrps18c Col1a2 Krt82 Itgb7 Lrrc3c Prr30 Hspa4l Corin Atp5pd Sult2a1 Pde6b Lbp Actr2 Gpr20 Socs4 Zfp46
Lynx1 Galm Coq8b Fzd6 Cdh10 Eomes Tespa1 Pomgnt1 Ecpas Klhl22 Cers6 Sirt1 Or10q1 Prmt2 Or6b3 Zbtb1 Ccdc180 Or11h7 Ccdc3 Pfkm Prkag3 Galns Slc7a7 DEFB136 Atg14
Slc67a1 Evi5l Trim5 Qprt P2ry6 Or5k3 Gpc2 Ank3 Trappc9 Ldaf1 Ffar3 Foxb1 Usp49 Kifc1 Wdr13 Ear3 Foxd4 Tnfsf10 Serpina1f Tnxb Slc25a48 Tbpl2 Zfp462 Pla2g12b Vwf
Ctnnd1 Pik3r1 Gpr75 Prpf38a Eif3h Med14 Ndp Neurl3 Atp6v1b1 Akap9 Tagap Papola Btbd2 Pgap2 PRR23B Oosp2 Uqcc1 Mettl27 Dcc Abcc6 Cdh23 Ssc4d Nkrf Kiss1r Bacc1 Bltp3b
Zcwpw1 Spc25 Dut Magea10 Mapkapk2 Hoxa10 Usf1 Ptov1 Ermp1 Serpinb11 Rlim HCAR3 Ccr8 Abhd6 Inpp5d Slc51a Jam2 Zp3 Zbtb20 Trim25 Alas1 Eid3 SSX4B Ppp1r21 Shroom1
Znhit3 Krtap3-3 Gzmb Kctd5 Cyp17a1 Cabp2 Maml2 Ctxnd1 Apbb1ip Arhgef6 Or6c6 Kcnk15 Cimap3 Acsl4 Odam Ccdc32 Slc25a13 Rsph4a Fbrs Pcdhb9 Uba7 Xylt1 Gkn1 FAM9B Sytl1
Trappc14 Aadacl3 Or10g3 LOC112694756 Rab5c Tnip1 Tmed7 Fam110a Pigg Ppp2cb Sh3yl1 Ticam1 Rpl28 Psmd12 Garin1a Aptx Rfx6 Or56a4 Cdk12 Trmt6 Memo1 Tbata Pot1a Tsc22d4 Qsox1
Or10ad1 Col27a1 Krt18 Supv3l1 Spata31g1 CCL21 Ammecr1 Prss38 Kif20b Phlda2 Arhgap8 Myb CES3 Garin3 Tafa5 Pou3f3 Bcl6 Spata31h1 Stap2 Nek4 Cox7a2l Pdcd2 Dok7 Or3a1 Usp48
Rnf10 Hoxb13 Septin12 LY6S Sprr3 Angel1 TAS2R14 Mipep Snx20 Ptpra Emc2 Alyref Tenm2 Gabre Hoxc12 Htr3a Mars1 Aadac Slitrk1 Sfmbt2 Polr2h Tnni3 Proser3 Pacrgl Pip4k2b
Garin1b ZNF845 Ifit1bl2 Rassf2 Adgre1 Prkd2 Or51e1 Havcr1 Dtx3 Rdh13 Ripor1 Tacr3 Cd28 KRTAP13-3 Mmachc Zfp90 Shisal2b Muc16 Gfy Etnppl Kmt2a Ttc9c Slc12a4 Igdcc4 Cep72
Tceal6 Spmip10 KRTAP10-11 Nlrp4e Or4d10 SLC9C2 Usp32 Glyat Tmem253 Selenom Ccnt2 Med8 Erg ADH1B Slc22a5 Nprl3 Meikin Rasal1 Ankrd44 Ncbp1 Cryz Nkx2-6 Cd8a Kbtbd4 Ldah
Klf8 Tmem35a Gpr143 Ctif Paox Brinp3 Aicda Trim50 Osbpl10 Vdac2 Pcdh10 Chmp1b LOC107987479 Fan1 Nfia Hint1 Ccdc141 Bcap29 Slc16a3 Akip1 Lgals12 Dusp10 Stxbp1 Trim38 Cpne8
Ostf1 Ntf3 Gabra3 Lhx2 Armcx1 Tcn2 Ttll9 Aqp5 Abi2 Sh3bp1 Trpm3 Tax1bp1 Timm44 Sphk1 SCGB2A1 Dppa2 H2ax Clip3 Mmp2 Nlrx1 Ung Orm2 Tmem52b Cap1 Riiad1
Fut1 OR5H15 Frmd8 Meis3 Pbld1 Tex29 OR2T5 Smim17 Lyrm9 Hoxd4 Ppp1r9b Lemd1 Scyl1 Card11 Tpm3 Ctsh Utp15 Cstb Slc49a3 Serpinb12 Nrep Porcn Rdh16 Adamts5 Arhgef5
Gimap5 Gpr26 Plekhg1 Gse1 Med6 KRTAP4-5 Snrpa1 Gpr37l1 Irag2 Clvs2 Idnk Gramd1a Shf Plvap Rtn4rl1 Nr1d2 Elp2 Ptprn2 Fam234a Mllt11 Copa Nufip2 Erbb4 Epb41l3 Atp13a3
Rab11a Fzr1 S100a1 Fxyd3 Ano5 Inpp5f Carmil3 Nav2 Tmprss4 Pp2d1 Tnk1 Cyp4f18 Rnf26 Angel2 Asic1 C1ra Ddx56 GGTLC1 Isg20 Abca7 Tln2 Epha2 Mall Or1n1 Slc39a5
Cavin3 Pdgfra Dennd4a Gpr55 Bcl2 Taf1a Cacna1e Siglecl1 Txlng Fbxw5 Brms1l Slc6a8 Bglap FMC1-LUC7L2 Acer3 H2al3 Cradd CES2 Gapdh Rbm3 Sox6 OR5P2 Pycard Mustn1 Fam237a
Taar1 Itih4 OR4X1 Gdi1 Dpp4 Wnt10b Rpl32 CYP2A7 Tent5b Lrp12 Asb7 Epb41l5 Plscr1 CYP4F2 Gabra2 Dsg1a Hoxb3 Acrv1 Spast PRAMEF7 Rnf225 Col9a2 Kctd1 Kitl Gnat2
Tcaf1 Casq2 TAS2R40 FCGR2C Tie1 Npepps Dusp21 Map3k15 Or2d2 Atg5 Gpr15 Zscan21 Casd1 H3c13 Pex26 Ly6l Nat8 Cd40 Ppp1cb Krt15 Ndufs2 Sorl1 Sco1 Ninj2 Adam20
Lrat Dlx5 Plin1 Mllt6 Flt4 Brsk1 Vnn1 Tal2 Klrb1 Igsf9 Aplnr Pin4 Cd52 Sytl2 Ccl7 Rps15a Fam151a S100a3 Stk32b Adarb2 Cln8 Cma1 Asb10 Abcc1 CYP3A5
Mmp13 Tdo2 Mfng Slc28a2 Hhip Crhr1 SLC22A9 Megf11 Tmc8 Xrn1 Naa40 Foxf2 Apol7a Agl Nanos2 Dmkn Rec114 Icam1 Tjap1 Adrm1 Dlk2 Pycr3 Ltbr Dync2li1 HLA-DMB
Kdelr2 OR4F29 Nmt2 Or8a1 Adamts20 Abcg2 Casp6 Klk5 Ldb2 Rab22a Synj2 Selenoo Psd2 Acap1 Il25 Tshz2 Gcnt3 Dscam Ifnl2 Cyp1a1 Rnf43 Hmga1 Ptar1 Gli2 Or11h6
Txn2 Lmbr1 Npas2 Unc119 Irf2bp1 Lrriq3 Fam53c Lrtm2 Fbxl14 Nfkbil1 Fam241b Txnl4b Il12b Hnrnpf Ager Nccrp1 Pvrig Eddm13 Lhfpl6 Ribc1 Apba2 Cysrt1 Spata21 Flii Galr1
Pros1 SERPINB3 Pdhx Kri1 Slc17a7 Or10v1 Alms1 Gkap1 Coq10a Pappa Rem2 Hdhd2 Mad2l1bp Wasf1 Or2a25 Or4f17 Ppm1m Dll3 Sytl5 Pax4 Adgrg5 Emcn Edc4 Myoz2 Stc1
Scg3 Vwa5b1 Dhrs7 Anxa13 Sh3bp2 Tpsb2 Ythdf2 Bcl2a1a Ctu1 Krtcap2 Ccn4 Cdc23 Frrs1 Zkscan4 Ak1 Gsdmc Chodl Brip1 Btrc OPN1MW3 Ramac Lcmt1 OR5K2 Phactr1 OR4C45
Aadacl4 Spdl1 Gpr156 Or2y1 Foxg1 Camta2 Marco Pdcl Stk25 Fech Slc23a3 Pdha1 Snrpa Bax Kcns3 Alas2 Peli1 Gdf6 Gp6 Ccm2 Nip7 Lmbrd2 Cacna1s Ipo8 Rc3h1
Taf2 Hoxc9 Hbq1a Slc4a2 OR5T2 Ciao3 Xpo5 Bccip Tnfrsf18 Taf13 PPP1R2C Sh2b2 Rnase1 Rps6kl1 Or8d2 Rora Soat2 Gstp1 Acvr1 Krt8 Pudp Naaladl1 Pmch

Gene list: SPI1
